GO term: ADP transmembrane transporter activity
Species: Aspergillus nidulans FGSC A4
Database: Gene Ontology annotations
Description: Enables the transfer of ADP, adenosine diphosphate, from one side of a membrane to the other.
Identifier: GO:0015217
Parent terms: is a adenine nucleotide transmembrane transporter activity; is a purine ribonucleotide transmembrane transporter activity
Child terms with annotated genes: ATP:ADP antiporter activity (2)
Aspect: molecular function
Evidence codes: IBA biological aspect of ancestor

Genes annotated directly: enables, IBA (4):
ANIA_00257, ANIA_05269, ANIA_10303, pmp47

Further genes annotated to more specific terms (2):
- amcA (protein amc-1)
- ANIA_04064 (ADP/ATP carrier protein)
